C3orf58
Homo sapiens, miEAA, miRTarBase mature

microRNAs (3):
- hsa-miR-124-3p
- hsa-miR-148b-3p
- hsa-miR-155-5p
